Drugs and their targets in the Therapeutic Target Database (DSigDB)
Organism: Homo sapiens

Dinaciclib: multitarget of CDK2, CDK9, CDK1; inhibitor of CDK2, CDK9, CDK1; drug s of CDK2, CDK9, CDK1
PYRAZOLOPYRIDAZINE 2: inhibitor of CDK2, GSK3B, CDK4
PYRAZOLOPYRIDAZINE 1: inhibitor of CDK2, GSK3B, CDK4
whi-p180: inhibitor of CDK2, KDR
pyrimidine deriv. 16: inhibitor of CDK2, PCNA, CCNA2
CHEMBL115498: inhibitor of CDK2, PCNA, CCNA2
gw8510: inhibitor of CDK2, PCNA, CCNA2
6-[(3-aminophenyl)methoxy]-7H-purin-2-amine: inhibitor of CDK2, PCNA, CCNA2
6-[(3-methylphenyl)methoxy]-7H-purin-2-amine: inhibitor of CDK2, PCNA, CCNA2
nu2058: inhibitor of CDK2, PCNA, CCNA2
Rescovitine: inhibitor of CDK2, PCNA, CCNA2
CHEMBL521733: inhibitor of CDK4
Diarylurea deriv. 15: inhibitor of CDK4
Diarylurea deriv. 14: inhibitor of CDK4
CHEMBL498247: inhibitor of CDK4
1-pyridin-2-yl-3-quinolin-5-ylurea: inhibitor of CDK4
Diarylurea deriv. 14a: inhibitor of CDK4
LY2835219: drug s of CDK4, CDK6
Fascaplysin: inhibitor of CDK4, CDK6
LEE011: drug s of CDK4, CDK6
Indatraline hydrochloride: inhibitor of CDK5
SureCN5463666: inhibitor of CDK5
acyclic urea, 1: inhibitor of CDK5
Oxindole 16 (compound 3): inhibitor of CDK5, CDK8
Deschloroflavopiridol: inhibitor of CDK6
Fisetin: inhibitor of CDK6, FASN
CHEMBL1171972: inhibitor of CDK7, PCNA, CCNA2
AGN-PC-0H78BA: multitarget of CDK9, CDK4, CDK1; inhibitor of CDK9, CDK4, CDK1; drug s of CDK9, CDK4, CDK1
MERIOLIN 7: inhibitor of CDK9, PCNA, CCNA2
3,5-Diamino-4-phenylazopyrazole: inhibitor of CDK9, PCNA, CCNA2
(TERT-BUTYLOXYCARBONYL)-ALANYL-ALANYL-AMINE: inhibitor of CELA1
4-ISOPROPYLANILINE: inhibitor of CELA1
molassamide: inhibitor of CELA1
Ifenprodil: antagonist of GRIN2B; inhibitor of CELA1
CHEMBL130128: inhibitor of CELA1
CHEMBL130718: inhibitor of CELA1
2-bromoethyl 2-(4-amino-2-formylphenyl)acetate: inhibitor of CELA1
Grassystatin A: inhibitor of CELA1, CTSD, PLG
Sivelestat: inhibitor of CELA1, ELANE
CHEBI:45517: inhibitor of CELA1, ELANE
